Organism: Bos taurus
Source: Gene Ontology annotations
Aspect: biological process
Evidence codes: IBA biological aspect of ancestor; IEA electronic annotation; ISS sequence or structural similarity

Genes annotated directly (2):
- PGAM1 (phosphoglycerate mutase 1): involved in, IBA; IEA
- ENO1 (enolase 1): involved in, ISS

Genes annotated directly: involved in, IEA (4):
- GAPDH (glyceraldehyde-3-phosphate dehydrogenase)
- PKM (pyruvate kinase M1/2)
- HK2 (hexokinase 2)
- PGK1 (phosphoglycerate kinase 1)

Genes annotated directly: involved in, IBA (4):
PGAM2 PFKP PFKL PFKM

GO term: canonical glycolysis
The glycolytic process that begins with the conversion of glucose to glucose-6-phosphate by glucokinase activity. Glycolytic processes are the chemical reactions and pathways resulting in the breakdown of a carbohydrate into pyruvate, with the concomitant production of a small amount of ATP.
Identifier: GO:0061621
Parent terms: is a glucose catabolic process; is a glycolytic process through glucose-6-phosphate
